Disease: lens subluxation
Species: Mus musculus
Database: Alliance of Genome Resources disease annotations
Description: Incomplete rupture of the zonule with the displaced lens remaining behind the pupil. In dislocation, or complete rupture, the lens is displaced forward into the anterior chamber or backward into the vitreous body. When congenital, this condition is known as ECTOPIA LENTIS.
Identifier: DOID:11364
Synonyms: lens dislocation; Lens Dislocation and Subluxation; Lens Dislocations; lens subluxations; subluxation of lens
Parent terms: is a lens disease
Child terms with annotated genes: Ectopia Lentis (3)
Evidence codes: IEA electronic annotation

Associated genes (2):
- Asph (aspartate-beta-hydroxylase): implicated via orthology, IEA based on ASPH (Hsa)
- Fbn1 (fibrillin 1): implicated via orthology, IEA based on FBN1 (Hsa)

Further genes annotated to more specific terms (2):
- Adamtsl4 (ADAMTS-like 4)
- Hspg2 (perlecan (heparan sulfate proteoglycan 2))
